HNF4G (Homo sapiens): relations recorded in MSigDB transcription factor motif sets

HNF4G has its expression controlled by CEBPG; CUX1; FOXA1; FOXM1; FOXO4; GATA1; HOXA9; MAZ; MEF2A; MEIS1; ONECUT1; PAX2; PBX1; POU2F1; STAT4; STAT5A.